Gene list: GOBP_REGULATION_OF_TRANSFORMING_GROWTH_FACTOR_BETA1_PRODUCTION
Species: Mus musculus
Database: MSigDB 2026.2.Mm, GO biological process
Description: regulation of transforming growth factor beta1 production
Exact source: GO:0032908

Members (12):
Atp6ap2, Cd2ap, Cx3cl1, Foxp3, Furin, Gata6, Laptm4b, Lrrc32, Lum, Serpinb7, Tsku, Tyrobp
